AXL (AXL receptor tyrosine kinase)
Homo sapiens, PTMsigDB

Category: kinase substrate sites from in vitro kinase-to-phosphosite screens

Substrates and sites (40):
- ARHGAP5 (Rho GTPase activating protein 5): Y1109
- ATP2B1 (ATPase plasma membrane Ca2+ transporting 1): Y1093
- AXL (AXL receptor tyrosine kinase): Y812; Y472; Y750; Y625; Y693; Y634; Y770; Y857
- CDK13 (cyclin dependent kinase 13): Y399
- CHERP (calcium homeostasis endoplasmic reticulum protein): Y903
- DHX9 (DExH-box helicase 9): Y9
- DSTN (destrin, actin depolymerizing factor): Y82; Y85
- EIF5A (eukaryotic translation initiation factor 5A): Y69
- EMD (emerin): Y95
- EPB41L2 (erythrocyte membrane protein band 4.1 like 2): Y623
- EPHB3 (EPH receptor B3): Y608; Y614
- EPHB4 (EPH receptor B4): Y590; Y596
- ERBIN (erbb2 interacting protein): Y884
- FLNA (filamin A): Y1519
- GSR (glutathione-disulfide reductase): Y289
- HMGB1 (high mobility group box 1): Y16
- HNRNPUL1 (heterogeneous nuclear ribonucleoprotein U like 1): Y68
- MCRIP1 (MAPK regulated corepressor interacting protein 1): Y41
- OTUD4 (OTU deubiquitinase 4): Y373
- PDLIM1 (PDZ and LIM domain 1): Y306
- PDLIM5 (PDZ and LIM domain 5): Y148
- PPFIBP1 (PPFIB scaffold protein 1): Y798
- PSMA2 (proteasome 20S subunit alpha 2): Y57
- PSMB5 (proteasome 20S subunit beta 5): Y133
- PSMD9 (proteasome 26S subunit, non-ATPase 9): Y41
- Q9UN81: Y52
- RBM3 (RNA binding motif protein 3): Y127
- RBM4 (RNA binding motif protein 4): Y37
- RPL18A (ribosomal protein L18a): Y63
- RPS11 (ribosomal protein S11): Y55
- RPS8 (ribosomal protein S8): Y83
- RRM1 (ribonucleotide reductase catalytic subunit M1): Y232
- SCAMP3 (secretory carrier membrane protein 3): Y35
- SLK (STE20 like kinase): Y1194
- TBL1XR1 (TBL1X/Y related 1): Y446
- TJP1 (tight junction protein 1): Y986
- TRIP6 (thyroid hormone receptor interactor 6): Y123
- TTC1 (tetratricopeptide repeat domain 1): Y280
- VIM (vimentin): Y53
- YBX1 (Y-box binding protein 1): Y158
